Organism: Homo sapiens
Source: Harmonizome dataset HuGE Navigator Gene-Phenotype Associations
Set type: phenotype
Association: gene-phenotype associations by automated GWAS curation
Measurement: genetic association by text-mining

Genes (17):
HTR2A REST COMT TPH2 SLC6A3 MAOA DRD4 NRG1 HTR6 TPH1 BDNF APOE DRD3 GRM1 DRD2 GRIN2B DBH

Gene set: Memory, Long-Term
